GO term: positive regulation of macrophage chemotaxis
Species: Canis lupus familiaris
Database: Gene Ontology annotations
Description: Any process that increases the rate, frequency or extent of macrophage chemotaxis. Macrophage chemotaxis is the movement of a macrophage in response to an external stimulus.
Identifier: GO:0010759
Parent terms: is a positive regulation of leukocyte chemotaxis; is a regulation of macrophage chemotaxis; is a regulation of granulocyte chemotaxis; is a positive regulation of macrophage migration
Regulates: positively regulates macrophage chemotaxis
Aspect: biological process
Evidence codes: IBA biological aspect of ancestor; IEA electronic annotation; ISS sequence or structural similarity

Genes annotated directly (1):
- MSTN (myostatin): involved in, ISS; IEA

Genes annotated directly: involved in, IBA; IEA (4):
- CXCL17 (C-X-C motif chemokine ligand 17)
- A0A8I3Q4R3
- AKIRIN1 (akirin 1)
- CMKLR1 (chemerin chemokine-like receptor 1)

Genes annotated directly: involved in, IEA (5):
- C3AR1 (complement C3a receptor 1)
- C5AR1 (complement C5a receptor 1)
- CSF1 (colony stimulating factor 1)
- RARRES2 (retinoic acid receptor responder 2)
- TRPV4 (transient receptor potential cation channel subfamily V member 4)
